microRNA set: positive regulation of fever generation by positive regulation of prostaglandin secretion (GO:0071812)
Species: Mus musculus
Database: miEAA, GO Annotations indirect mature

microRNAs (8):
mmu-miR-329-3p, mmu-miR-362-3p, mmu-miR-466f-3p, mmu-miR-466g, mmu-miR-466i-3p, mmu-miR-466m-3p, mmu-miR-466o-3p, mmu-miR-705
